Organism: Arabidopsis thaliana
Source: Plant Cistrome DAP-seq (O'Malley et al. 2016) (part 2 of 2)
Assay: DAP-seq on PCR-amplified, unmethylated leaf genomic DNA
Peaks: 14502
Target rule: peak summit from 1,000 bp upstream to 200 bp downstream of the gene start

Genes with a peak near their start, continued:
AT4G09965, AT4G10030, AT4G10080, AT4G10360, AT4G10370, AT4G10400, AT4G10430, AT4G10510, AT4G10800, AT4G10820, AT4G10950, AT4G11290, AT4G11393, AT4G11410, AT4G11440, AT4G11680, AT4G11690, AT4G11730, AT4G11911, AT4G12220, AT4G12230, AT4G12530, AT4G12545, AT4G12710, AT4G12740,
AT4G12840, AT4G12870, AT4G13450, AT4G13790, AT4G13820, AT4G13885, AT4G13918, AT4G14100, AT4G14165, AT4G14190, AT4G14200, AT4G14230, AT4G14250, AT4G14520, AT4G14548, AT4G14615, AT4G14746, AT4G14805, AT4G14900, AT4G14905, AT4G15020, AT4G15120, AT4G15240, AT4G15260, AT4G15545,
AT4G15820, AT4G15930, AT4G15960, AT4G16070, AT4G16080, AT4G16330, AT4G16360, AT4G16530, AT4G16550, AT4G16610, AT4G16850, AT4G16855, AT4G17200, AT4G17250, AT4G17280, AT4G17410, AT4G17620, AT4G17680, AT4G17718, AT4G17740, AT4G17975, AT4G18335, AT4G18490, AT4G18580, AT4G18593,
AT4G18680, AT4G18690, AT4G19045, AT4G19420, AT4G19645, AT4G19829, AT4G19900, AT4G19920, AT4G19970, AT4G20040, AT4G20290, AT4G20350, AT4G20362, AT4G20390, AT4G20790, AT4G20840, AT4G21213, AT4G21630, AT4G21640, AT4G21770, AT4G21780, AT4G21865, AT4G21930, AT4G22050, AT4G22110,
AT4G22240, AT4G22320, AT4G22470, AT4G22485, AT4G22580, AT4G22753, AT4G22760, AT4G22820, AT4G23390, AT4G23530, AT4G23760, AT4G23885, AT4G24070, AT4G24130, AT4G24160, AT4G24610, AT4G24780, AT4G24810, AT4G24880, AT4G24975, AT4G25320, AT4G25370, AT4G25550, AT4G25580, AT4G25635,
AT4G25660, AT4G25680, AT4G25690, AT4G25692, AT4G25920, AT4G25980, AT4G26005, AT4G26130, AT4G26220, AT4G26370, AT4G26375, AT4G26380, AT4G26385, AT4G26390, AT4G26483, AT4G26485, AT4G26542, AT4G26580, AT4G26582, AT4G26650, AT4G26701, AT4G26790, AT4G26860, AT4G26880, AT4G26980,
AT4G26990, AT4G27020, AT4G27190, AT4G27250, AT4G27570, AT4G27620, AT4G27640, AT4G28000, AT4G28300, AT4G28350, AT4G28360, AT4G28362, AT4G28405, AT4G28450, AT4G28460, AT4G28652, AT4G28770, AT4G28775, AT4G29030, AT4G29120, AT4G29550, AT4G29770, AT4G29970, AT4G29980, AT4G30040,
AT4G30240, AT4G30660, AT4G30750, AT4G30790, AT4G31070, AT4G31200, AT4G31210, AT4G31320, AT4G31398, AT4G32120, AT4G32140, AT4G32272, AT4G32350, AT4G32470, AT4G32605, AT4G32610, AT4G32620, AT4G32765, AT4G32785, AT4G33080, AT4G33160, AT4G33565, AT4G34090, AT4G34550, AT4G34880,
AT4G34920, AT4G35080, AT4G35170, AT4G35220, AT4G35270, AT4G35670, AT4G35880, AT4G35980, AT4G36245, AT4G36440, AT4G36470, AT4G36590, AT4G36610, AT4G36648, AT4G36770, AT4G36808, AT4G36860, AT4G36945, AT4G37022, AT4G37380, AT4G37409, AT4G37895, AT4G38030, AT4G38040, AT4G38090,
AT4G38092, AT4G38215, AT4G38690, AT4G38710, AT4G38780, AT4G38781, AT4G38790, AT4G38890, AT4G38940, AT4G38950, AT4G38980, AT4G39140, AT4G39170, AT4G39230, AT4G39235, AT4G39345, AT4G39470, AT4G39530, AT4G39580, AT4G39753, AT4G39756, AT4G39810, AT4G39925, AT4G39970, AT4G40040,
AT4G40045, AT4G40085, AT5G01020, AT5G01320, AT5G01870, AT5G01880, AT5G01970, AT5G01980, AT5G02021, AT5G02160, AT5G02220, AT5G02540, AT5G02580, AT5G02660, AT5G02740, AT5G02850, AT5G02870, AT5G02890, AT5G02910, AT5G03000, AT5G03010, AT5G03060, AT5G03100, AT5G03120, AT5G03406,
AT5G03430, AT5G03460, AT5G03480, AT5G03500, AT5G03640, AT5G03668, AT5G03750, AT5G03944, AT5G04000, AT5G04160, AT5G04810, AT5G05100, AT5G05110, AT5G05130, AT5G05530, AT5G05640, AT5G05650, AT5G05900, AT5G05910, AT5G05945, AT5G05985, AT5G06190, AT5G06450, AT5G06540, AT5G06970,
AT5G06980, AT5G07150, AT5G07400, AT5G07475, AT5G07570, AT5G07571, AT5G07572, AT5G07590, AT5G07600, AT5G07640, AT5G07940, AT5G08250, AT5G08300, AT5G08310, AT5G08440, AT5G08500, AT5G08720, AT5G09620, AT5G09630, AT5G09820, AT5G09840, AT5G09880, AT5G09910, AT5G10160, AT5G10410,
AT5G10525, AT5G10740, AT5G10770, AT5G10980, AT5G11020, AT5G11225, AT5G11280, AT5G11410, AT5G11470, AT5G11570, AT5G11580, AT5G11620, AT5G11720, AT5G12090, AT5G12220, AT5G12420, AT5G13130, AT5G13520, AT5G13720, AT5G13900, AT5G13920, AT5G13970, AT5G14035, AT5G14120, AT5G14150,
AT5G14160, AT5G14360, AT5G14410, AT5G14470, AT5G14520, AT5G14530, AT5G14970, AT5G14980, AT5G14990, AT5G15180, AT5G15200, AT5G15254, AT5G15300, AT5G15520, AT5G15610, AT5G15640, AT5G15790, AT5G15820, AT5G15870, AT5G15880, AT5G16040, AT5G16250, AT5G16330, AT5G16340, AT5G16680,
AT5G16720, AT5G16730, AT5G16740, AT5G16920, AT5G17010, AT5G17090, AT5G17160, AT5G17510, AT5G17650, AT5G17730, AT5G17795, AT5G17820, AT5G18730, AT5G18740, AT5G18910, AT5G18920, AT5G19060, AT5G19210, AT5G19230, AT5G19240, AT5G19290, AT5G19485, AT5G19510, AT5G19570, AT5G19580,
AT5G19729, AT5G19730, AT5G19800, AT5G19850, AT5G19930, AT5G19940, AT5G19950, AT5G19970, AT5G20550, AT5G21100, AT5G21378, AT5G21910, AT5G22020, AT5G22070, AT5G22100, AT5G22170, AT5G22200, AT5G22280, AT5G22450, AT5G22520, AT5G22700, AT5G23100, AT5G23170, AT5G23180, AT5G23280,
AT5G23340, AT5G23360, AT5G23550, AT5G23575, AT5G23750, AT5G23760, AT5G23890, AT5G23950, AT5G24155, AT5G24460, AT5G24500, AT5G24610, AT5G24620, AT5G24640, AT5G24650, AT5G24690, AT5G24760, AT5G24790, AT5G24810, AT5G25080, AT5G25230, AT5G25640, AT5G25750, AT5G25840, AT5G26220,
AT5G26262, AT5G26717, AT5G26731, AT5G26749, AT5G26800, AT5G26805, AT5G26810, AT5G26848, AT5G26960, AT5G27120, AT5G27280, AT5G27370, AT5G27430, AT5G27460, AT5G27470, AT5G27830, AT5G27889, AT5G27890, AT5G27920, AT5G27930, AT5G27967, AT5G28040, AT5G28060, AT5G28295, AT5G28465,
AT5G28500, AT5G28520, AT5G28690, AT5G28780, AT5G28781, AT5G28824, AT5G29054, AT5G33406, AT5G33421, AT5G34828, AT5G34829, AT5G34882, AT5G35100, AT5G35290, AT5G35300, AT5G35450, AT5G35480, AT5G35604, AT5G35660, AT5G35890, AT5G35970, AT5G36100, AT5G36190, AT5G36230, AT5G36920,
AT5G36930, AT5G37340, AT5G37350, AT5G37410, AT5G37430, AT5G37450, AT5G37480, AT5G37485, AT5G37490, AT5G37550, AT5G37690, AT5G38050, AT5G38070, AT5G38310, AT5G38314, AT5G38396, AT5G38680, AT5G38720, AT5G38790, AT5G39010, AT5G39020, AT5G39230, AT5G39330, AT5G39410, AT5G39560,
AT5G39570, AT5G40000, AT5G40040, AT5G40070, AT5G40100, AT5G40190, AT5G40275, AT5G40405, AT5G40500, AT5G40700, AT5G40710, AT5G41100, AT5G41270, AT5G41580, AT5G41675, AT5G41940, AT5G42060, AT5G42232, AT5G42310, AT5G42360, AT5G42405, AT5G42655, AT5G42830, AT5G43020, AT5G43066,
AT5G43100, AT5G43190, AT5G43245, AT5G43403, AT5G43930, AT5G43950, AT5G44170, AT5G44350, AT5G44360, AT5G44568, AT5G44569, AT5G44578, AT5G44600, AT5G44760, AT5G44770, AT5G44920, AT5G45180, AT5G45360, AT5G45410, AT5G45700, AT5G46080, AT5G46150, AT5G46580, AT5G46660, AT5G46810,
AT5G46900, AT5G47000, AT5G47130, AT5G47340, AT5G47400, AT5G47440, AT5G47530, AT5G47690, AT5G47700, AT5G47710, AT5G48335, AT5G48530, AT5G48710, AT5G48800, AT5G48830, AT5G48940, AT5G49120, AT5G49180, AT5G49350, AT5G49700, AT5G49800, AT5G49840, AT5G49900, AT5G49920, AT5G50010,
AT5G50011, AT5G50012, AT5G50020, AT5G50360, AT5G50370, AT5G50420, AT5G50423, AT5G50801, AT5G50830, AT5G51140, AT5G51380, AT5G51670, AT5G51680, AT5G51770, AT5G51780, AT5G51812, AT5G51890, AT5G51910, AT5G51920, AT5G51950, AT5G52080, AT5G52130, AT5G52150, AT5G52160, AT5G52180,
AT5G52410, AT5G52550, AT5G52552, AT5G52605, AT5G52965, AT5G53100, AT5G53150, AT5G53240, AT5G53451, AT5G53635, AT5G53990, AT5G54020, AT5G54095, AT5G54375, AT5G54450, AT5G54970, AT5G55010, AT5G55210, AT5G55220, AT5G55320, AT5G55340, AT5G55440, AT5G55565, AT5G55680, AT5G55750,
AT5G55860, AT5G55970, AT5G56070, AT5G56075, AT5G56369, AT5G56420, AT5G56440, AT5G56770, AT5G57080, AT5G57410, AT5G57650, AT5G57655, AT5G57670, AT5G57760, AT5G57820, AT5G57860, AT5G57970, AT5G58000, AT5G58100, AT5G58150, AT5G58160, AT5G58375, AT5G58495, AT5G58530, AT5G59460,
AT5G59470, AT5G59770, AT5G59860, AT5G60000, AT5G60010, AT5G60060, AT5G60080, AT5G60285, AT5G60290, AT5G60310, AT5G60330, AT5G60590, AT5G60710, AT5G60720, AT5G60730, AT5G61100, AT5G61300, AT5G61510, AT5G61520, AT5G61530, AT5G61570, AT5G61610, AT5G61750, AT5G61865, AT5G62200,
AT5G62210, AT5G62350, AT5G62865, AT5G63040, AT5G63195, AT5G63200, AT5G63290, AT5G63300, AT5G63350, AT5G63380, AT5G63410, AT5G63480, AT5G64010, AT5G64090, AT5G64401, AT5G64600, AT5G64730, AT5G64816, AT5G65170, AT5G65300, AT5G65340, AT5G65520, AT5G65530, AT5G65533, AT5G65535,
AT5G65540, AT5G65560, AT5G65575, AT5G65580, AT5G66010, AT5G66053, AT5G66070, AT5G66080, AT5G66120, AT5G66180, AT5G66211, AT5G66220, AT5G66230, AT5G66240, AT5G66250, AT5G66330, AT5G66340, AT5G66710, AT5G66830, AT5G67090, AT5G67220, AT5G67488, AT5MAT, ATA1, AtATG18a,
ATB2, ATCAD4, ATCHX7, ATCSLB05, ATE2, ATG12A, ATG18D, ATG2, ATG8G, ATGA2OX1, ATH13, ATHXK4, ATIM, ATKDSA2, ATL15, ATL2, ATL43, ATL5, ATL8, ATMAP65-6, ATMS1, ATNTT2, ATP-PRT2, ATPD, ATPMEPCRD,
ATPXG2, ATR2, ATRAD17, AtRZ-1b, ATSTE14B, ATTPPA, ATU2AF35A, ATU2AF65A, AUG5, AUR2, AVA-P1, AVP1, AXS2, B ALPHA, BAG4, BAM7, BAN, BARD1, BASS2, BBX16, BBX19, BBX8, BCA4, BCAT-1, BCAT4,
BCCP2, BCDH BETA1, BCE2, BEN1, BGLU36, BGLU45, BGLU46, BGLU7, BG_PPAP, BIA1, BIL4, BIN4, BIO1, BIR6, BLH6, BOU, BPM2, BPS1, BRIZ2, BRM, BRXL4, BSK6, BT3, BT4, BTF3,
BTS, BXL1, BZIP17, bZIP3, bZIP48, BZIP53, bZIP6, bZIP75, C4H, CAB1, CAC3, CAD9, CAM5, Cand6, CARAB-AK-LYS, CASP2, CASP4, CASP5, CB5-B, CB5-C, CB5-D, CBL, CBL1, CBR, CCD1,
CCH, CCoAOMT1, CCT2, cdc2cAt, CDC48, CDKC2, CDKC;1, CDKD1;1, CEL5, CER1, CER2, CER4, CER9, CESA4, CESA9, CGA1, CHC1, CHIL, CHR11, CHX15, CHX21, CHX25, chx28, cICDH, CINV1,
CIP7, CIPK18, CIPK8, CJD1, CK1, CKA3, CKL2, CKS, CKS1, CKX4, CLE10, CLPB4, CLPC1, CLPP4, CLPS3, CLUB, CM1, CML11, CNBT1, CNGC19, COBL1, COBL5, COBL8, COL2, COPT5,
COR15B, CP12-3, CPC, CPFTSY, cpHsc70-2, CPI1, CPK14, CPK28, CPK33, CPK34, CPL3, CPN20, CRK30, CRK31, CRK37, CRLK1, CRR21, CRR28, CRT1b, CSA1, CSI1, CSLA02, CSLE1, CSR1, CSY5,
CTC1, CTF2A, CUE1, CW7, CWINV5, CXE12, CYCB1;5, CYCD3;1, CYCD4;2, CYCD7;1, CYCP1;1, CYCP3;2, CYCT1;4, CYP704B1, CYP705A1, CYP705A21, CYP705A6, CYP706A7, CYP710A2, CYP711A1, CYP716A1, CYP71A27, CYP71A28, CYP721A1, CYP72A14,
CYP77A9, CYP81D1, CYP83A1, CYP86A7, CYP86A8, CYP86B1, CYP93D1, CYP96A12, CYP96A13, CYP96A4, CYP96A9, CYS2, CYSC1, CYSD1, D-CDES, DDL, DEG9, DET1, DFB, DFL2, DFR, DGAT3, DGK6, DGL1, DHAR1,
DHAR3, DHNAT1, DHNAT2, DHS1, DIN11, DIR6, DJ1F, DML2, DOF2.4, DOT1, DPA4, DRH1, DRL1, DRP4A, DRP4C, DRP5A, DRT112, DSK2, DUF4, DUF7, DWF5, EC1.3, EC1.4, ECB2, ECHIA,
ECHID, ECI1, EDA3, EDA4, EDA41, EDA9, EDR2, EIF3B-2, EIF3E, EIF4G, eIF6B, ELC, ELF7, EMB1080, EMB1135, EMB1144, EMB1290, emb1427, EMB1586, EMB175, EMB2107, emb2184, emb2191, EMB2271, EMB269,
emb2726, EMB2745, EMB2762, EMB2765, EMB2788, EMB2795, EMB3006, EMB3119, EMB3135, ENA, ENODL14, ENODL20, ENODL4, ERD15, ERD2B, ERF12, ERF13, ERF71, ERG28, ESK1, ET2, ETFQO, ETG1, EXL4, EXLA3,
EXO70B2, EXO70D3, EXO70G2, EXO70H2, EXO84B, EXPA10, EXPA16, F3H, FACE2, FADA, FAF2, FAP1, FATB, FBA7, FC2, FD3, FdC1, FER, FHL, FIB1, FIB4, FIM5, FIP2, FKBP13, FKBP15-1,
FKD1, FLA1, FLA13, FLA2, FLA7, FLA9, FLR1, FLU, FOA1, FOLK, FRA1, FRA8, FRO8, FRS1, FRS12, FRS8, FRS9, FTSH1, FTSH11, FTSH6, ftsh7, FTSZ2-2, FUS5, FUT12, FUT3,
FUT6, FUT9, FZR3, G2484-1, G4, G6PD4, G6PD6, GA2OX4, GAMMA CAL1, GAS41, GATA10, GATA17, GATA7, GATL5, GAUT11, GAUT2, GAUT3, GAUT7, GC1, GC4, GC5, GCD1, GCL2, GCP1, GDU2,
GEA6, GG1, GGT3, GH3.9, GH9A3, GILP, GL2, GLB1, GLIP2, GLN1;4, GLN1;5, GLP10, GLX2-5, GolS1, GPAT7, GPK1, GPX2, GPX3, GRF12, GRF7, GRP20, GRP23, GRX480, GSA2, GSL10,
GSL8, GSR2, GSTF12, GSTF9, GSTU20, GTR2, GulLO3, GUN1, GUS3, GUT2, GXM2, GXM3, GXMT1, HAG1, HAT2, HB20, HB27, HCD1, HCF152, HCT, HDG11, HERK2, HHP1, HK2, HMA1,
HMA4, HMGB5, HOG1, Hop2, HOS10, HPR, HPR3, HRB1, HRD, HSFA9, HSK, HSL2, HSP17.4, HSP23.6-MITO, HSP70, HSP93-III, HTA12, HTB2, HTH, HUB1, HVA22D, HXK1, HYD1, IAA13, IAA15,
IAA8, IBH1, ICK3, ICME-LIKE1, ICU2, IDL1, ILL6, IMPA-6, IMPA-7, IMS1, INDH, INV-E, IPK1, IPP1, IPT2, IQD11, IQD13, iqd17, IQD23, IQD25, IQD3, IRE1-1, IREG3, IRX1, IRX15-L,
IRX3, IRX9, J20, J8, KAB1, KAO2, KAT5, KCS10, KCS12, KCS15, KCS19, KCS6, KEA1, KEG, KNAT3, KNAT7, KUP11, KUP5, LAC12, LAC13, LAC3, LAC6, LACS9, LAP1, LAP5,
LAP6, LARP1a, LARP1b, LAX3, LBD11, LBD20, LBD38, LBO1, LCB1, LCL1, LCR4, LCR58, LCV3, LDOX, LEA7, LEW1, LHCA1, LHCB2.1, LHCB6, LIN2, LIP1, LLG2, LOG5, LON1, LOS2,
LOS4, LOX1, LP1, LPA1, LPA66, LPLAT1, LPR1, LpxK, LRB1, LSD1, LSH1, LSH7, LSH9, LSMT-L, LTP5, LTP6, LTPG2, LUL4, LUP5, LUT1, LYK5, LysoPL2, MAA3, MAC3B, MAM1,
MAMI, MAN2, MAP1B, MAPKKK14, MAPR3, MAT3, MBD11, MBD12, MBD9, MBF1A, MBP1, MBR1, MCT1, MEA, MED22B, MEE20, MEE22, MEE3, MEE32, MEE47, MEE50, MEE53, MEE60, MEF21, MEF22,
MEI1, MEMB11, MES13, MES16, MFDX2, MFP2, MIOX1, MIPS1, MIPS3, MIR157c, MIR159a, MIR164b, MIR167b, MIR167d, MIR168b, MIR170, MIR171c, MIR393b, MIR396b, MIR408, MIR413, MIR416, MIR447c, MIR823, MIR826a,
MIR828, MIR831, MIR833a, MIR835, MIR838, MIR839, MIR843, MIR863, MIR866, MIR869, MIRO3, MLO15, MLP168, MLP423, MLS, MMD1, MMZ1, MMZ2, MPK1, MPK10, MPK11, MPK12, MPK6, MPK7, MPS1,
MRPL11, MS2, mSFC1, MSRB2, MSS1, MTHFR1, MTHFR2, MTM1, MTPB1, MUB4, MUB6, MUR1, MYB25, MYB3, MYB32, MYB33, MYB4, MYB43, MYB49, MYB56, MYB6, MYB64, MYB7, MYB70, MYB84,
MYB89, NAC006, NAC014, NAC024, NAC036, NAC057, NAC058, NAC088, NAC096, NAC2, NAD-ME1, NBS1, NCED4, NCED5, NCRK, NDF5, NEK5, NET3C, NF-YA6, NF-YC1, NF-YC12, NF-YC4, NF-YC5, NF-YC6, NF-YC7,
NF-YC8, NF-YC9, NGA3, NHD1, NHL25, NHL3, NIA1, NIMIN-3, NIT3, NOXY2, NOXY38, NP3, NPC4, NPGR2, NPQ1, NPQ4, NPSN13, NRPB11, NRPB5, NRPD2A, NRT2.3, NRT2.6, NS1, NTMC2T5.2, NTT1,
NUDT11, NUDT7, NUDX23, OASA1, OASB, OEP16-3, OEP6, OFP15, OFP16, OFP17, OFP5, OLEO1, OLEO3, OLEO4, OMR1, OMTF3, OPR2, OPT4, ORC3, ORC4, ORP3B, OTP70, OTP84, P5CS1, PA200,
PAG1, PAI2, PAL1, PAL2, PAL4, PAM68, PAP28, PAP8, PAS1, PBC1, PBD2, PBP1, PBRP, PCL1, PD1, pde194, PDF1A, PDIL1-4, PDIL2-3, PDIL5-1, PDS1, PECT1, PERK3, PES1, PEX1,
PFK3, PGAZAT, PGDH, PGR5-LIKE A, PGSIP3, PGSIP5, PH1, PHB1, PHB4, PHB5, PHO2, PHOS32, PHT2;1, PHT4;2, PID, PIFI, PIL6, PIP1;5, PIP2;5, PK1, PLIM2a, PME38, PMEI1, PMEPCRF, PMI1,
PMS1, PnsB4, PnsB5, Pnsl5, PNT1, POP4, PP2-A4, PP2-B14, PP2-B5, PPa5, PPCK1, PPCK2, PPD1, PPD6, PPOX, PRA1.A2, PRA1.A3, PRA1.B2, PRA1.B4, PRA1.G2, PREP2, PRK, PRK5, PRN, PROPEP3,
PROPEP6, PRORP1, PRORP2, PRP2, PRP39-2, PRP40C, PRR2, PRS3, PRX52, PSAO, PSAT, PSBP-1, PSBP-2, PSBW, PSD3, PSF2, PSK2, PTAC5, PTB2, PTR6, PUB17, PUB9, PUM20, PUM21, PUMP1,
PUP3, PUP6, PUP8, PUX5, PWP2, PYD1, PYL1, PYL12, PYL6, PYR6, QRT3, QWRF7, RA-5, RAB7B, RABA4D, RABA5a, RABB1C, RABC2b, RABG3A, RABG3B, RAD23A, RAD52-2, RALF1, RALFL24, RALFL31,
RALFL32, RAN4, RANGAP1, RAP2.1, RARE1, RbcX2, RBL10, RBOHA, RBP45B, RBP47A, RCI2B, RD22, RDUF1, RECQSIM, REME1, REV3, RFC3, RGF6, RGS1, RGTA1, RH1, RHA1, RHC1A, RHL41, RHM1,
RHS18, RHS8, RID3, RIN4, RING1, RK1, RKF2, RKL1, RLK4, RLP12, RLP15, RLP22, RLP24, RLP3, RLP36, RLP40, RLP5, RLP55, RMA3, RNEE/G, RNL, ROC4, ROP1, ROP2, ROPGEF4,
RPA, RPL21C, RPL23AB, RPL24, RPL9, RPN10, RPS15, rps15ab, RPS19, RPS5B, RPT2b, RPT3, RRP4, RRP41, RS40, RTFL14, RTFL15, RTFL19, RTM2, RUL1, RUS5, RUXF, RWA3, RWA4, RWP1,
RXF26, SAB, SAC52, SAM-2, SAM1, SAUL1, SAUR21, SBP2, SBT1.3, SCAR4, SCE1, SCL21, SCL30, SCO2, scpl10, SCPL11, SCPL19, scpl28, scpl29, SD1-13, SDG35, SDH2-3, SDH7, SDR2, SEF,
SEN1, SEP1, SEP2, SERAT2;1, SETH5, SGB1, SGR9, SHM1, SHM4, SHN1, SHS1, SIEL, SIS, SK2, SK20, SK42, SK6, SKP2B, sks8, SLG1, SLY2, SmD3, SMO2-1, SMP1, SMT1,
SMT2, SNF7.2, SNOR105, SNOR108, SNOR37-2, SNRK2.2, SNX2b, SOS1, SOT12, SOT16, SOT17, SP1L4, SPDS2, SPL1, SPL11, SPL2, SPL7, SPX2, SPY, SQP1, SR1, SR45a, SRF3, SRO3, SRS6,
SRX, SSL3, SSP4, SSR16, ST4B, STH, STM, STO, STP12, STP2, STR18, STRS1, SUB1, SULA, SURF1, SUT4, SWEET10, SWEET13, SWEET9, SYN1, SYP121, SYP122, SYP52, SYP61, TAF13,
TAFII21, TAS1A, TBL3, TBL30, TBL31, TBL33, TCTP, TDP1, TED6, TET14, TET15, TET17, TFIIS, TFL1, THO5, TIFY8, TIL1, TIM23-3, TIP5;1, TLP1, TLP9, TO2, TOC120, TOM20-2, TOM20-4,
TOP1ALPHA, TOP3A, TOPP1, TPD1, TPR14, TPR3, TPR8, TPS14, TPX1, TRA2, TRFL1, TRFL5, TRM10, TRM14, TRM20, TRM3, TRM6, TRP1, TRX-M4, TRX1, TSB1, TSB2, TSBtype2, TT2, TT4,
TT7, TTG2, UBA 2, UBC14, UBC17, UBC19, UBC34, UBP9, UBQ10, UBQ9, UCC1, UCP2, UGD2, UGE1, UGP3, UGT71B6, UGT72B3, UGT73B2, UGT73B4, UGT74B1, UGT74D1, UGT78D1, UGT78D2, UGT85A2, UGT85A5,
UGT87A2, UGT88A1, UGT89B1, ULI3, ULT2, UMAMIT34, UMAMIT36, UMAMIT37, UNE7, URE, URED, USP, UXS3, UXS6, VAMP721, VAMP725, VAMP726, VAP27-1, VAP27-2, VEL2, VEP1, VGDH2, VHA-A, VHA-E2, VPS34,
VPS35A, VPS45, VPS60.1, VPS9A, WAG1, WAKL1, WAKL5, WAKL6, WAV2, WDR5b, WIN2, WIP1, WIT1, WLIM1, WLIM2b, WNK10, WNK4, WPP1, WRKY24, WRKY25, WRKY27, WRKY56, WRKY57, WRKY62, WRKY65,
WRKY66, WRKY68, WRKY71, XBAT33, XBAT34, XIG, XRCC2, XRN3, XTH12, XTH25, XTH3, XTH32, XTR6, YLMG1-2, YLS2, YLS5, Z-ISO, ZAT6, ZEU1, ZFN1, ZFP2, ZFP8, ZIP3, ZKT, ZWI

Regulon: MYB83 binding targets
Family: MYB
Product: myb domain protein 83
GEO sample: GSM1925476
